Organism: Mus musculus
Source: Alliance of Genome Resources curated wild-type expression
Aspect: anatomical structure

Genes expressed here (1):
- Chrd (chordin): (TS23, RNA in situ) PMID:10767089

Structure: hindlimb digit 3 interphalangeal joint
Identifier: EMAPA:26454
Parent terms: is a hindlimb interphalangeal joint; part of hindlimb digit 3
